GO0006268 dna unwinding involved in replication
Homo sapiens, miEAA, miRWalk GO mature

microRNAs (52):
- hsa-miR-92a-1-5p
- hsa-miR-30c-5p
- hsa-miR-501-3p
- hsa-miR-18a-3p
- hsa-miR-192-5p
- hsa-miR-31-3p
- hsa-miR-1260b
- hsa-miR-24-3p
- hsa-miR-21-5p
- hsa-miR-423-3p
- hsa-miR-1914-5p
- hsa-miR-92a-3p
- hsa-miR-877-3p
- hsa-let-7b-5p
- hsa-miR-103a-3p
- hsa-let-7a-5p
- hsa-miR-215-5p
- hsa-miR-503-5p
- hsa-miR-26a-5p
- hsa-miR-16-5p
- hsa-miR-1180-3p
- hsa-miR-193b-3p
- hsa-miR-106b-5p
- hsa-miR-31-5p
- hsa-miR-1296-5p
- hsa-miR-23b-3p
- hsa-miR-320a-3p
- hsa-miR-197-3p
- hsa-miR-222-3p
- hsa-miR-1226-3p
- hsa-miR-324-3p
- hsa-miR-484
- hsa-miR-34a-5p
- hsa-miR-1301-3p
- hsa-miR-124-3p
- hsa-miR-671-5p
- hsa-miR-15a-5p
- hsa-miR-500a-5p
- hsa-miR-335-5p
- hsa-miR-93-5p
- hsa-miR-98-5p
- hsa-miR-877-5p
- hsa-miR-1-3p
- hsa-miR-20a-5p
- hsa-miR-744-5p
- hsa-miR-296-3p
- hsa-miR-93-3p
- hsa-miR-331-3p
- hsa-miR-183-5p
- hsa-miR-615-3p
- hsa-miR-125b-5p
- hsa-miR-15b-5p
